# tRNA (guanosine(9)-N1)-methyltransferase activity

Organism: Candida dubliniensis CD36
Source: Gene Ontology annotations
Aspect: molecular function
Evidence codes: IEA electronic annotation

Catalysis of the reaction: guanosine9 in tRNA + S-adenosyl-L-methionine = H+ + N1-methylguanosine9 in tRNA + S-adenosyl-L-homocysteine.

Genes annotated directly (1):
- CD36_20840 (tRNA (guanine(9)-N(1))-methyltransferase): enables, IEA

Identifier: GO:0052905
Synonyms: tRNA (guanine(9)-N(1))-methyltransferase activity; tRNA (guanosine(9)-N(1))-methyltransferase activity; tRNA (guanosine(9)-N1-)-methyltransferase activity
Parent terms: is a tRNA (guanine) methyltransferase activity
